T70-White-Adipose Consensus
Rattus norvegicus, Enrichr library MoTrPAC 2023

Set type: genes responding to endurance training in rat tissues
Resource: https://motrpac-data.org/

Genes (1735):
5330417C22RIK, A3galt2, AABR07002001.1, AABR07002700.1, AABR07004228.1, AABR07005535.1, AABR07006232.1, AABR07006310.1, AABR07007032.1, AABR07015078.2, AABR07015081.2, AABR07016950.1, AABR07017902.1, AABR07019085.1, AABR07020815.1, AABR07028769.1, AABR07030086.2, AABR07031491.2, AABR07032518.1, AABR07034428.1, AABR07034739.1, AABR07035470.1, AABR07035722.1, AABR07037698.1, AABR07044388.2,
AABR07044570.1, AABR07044631.2, AABR07044711.1, AABR07051551.1, AABR07051611.1, AABR07054189.1, AABR07055776.1, AABR07058479.1, AABR07059372.1, AABR07060872.1, AABR07064878.1, AABR07065531.5, AABR07066830.1, AABR07068316.1, AABR07071228.1, AABR07071765.1, Aacs, Aadat, Aass, Abcb9, Abcc10, Abcc5, Abcc9, Abcg2, Abhd1,
Abhd14b, Abhd5, Abhd6, Abi3bp, Ablim2, Abr, AC111831.2, AC116220.1, AC120807.1, AC125248.1, AC142181.1, Acaa2, Acaca, Acacb, Acadvl, Acap1, Acbd7, Acer1, Acot1, Acot2, Acrbp, Acsf2, Acsm1, Acvrl1, Acy1,
Adam11, Adam19, Adam23, Adam8, Adamts12, Adamts14, Adamts16, Adamts2, Adap2, Adarb1, Adcy10, Adcy3, Adcyap1r1, Adgra2, Adgre4, Adgrg1, Adgrg6, Adgrl4, Adgrv1, Adh6, Adhfe1, Adora2a, Adra1b, Adra1d, Adra2a,
Aebp1, Agmo, Agtr1a, Ahcyl1, Aig1, Akna, Akr7a2, Akr7a3, Alb, Aldh1a2, Aldh3a2, Aldh4a1, Aldh5a1, Aldh6a1, Aldoc, Alkbh6, Alox15, Alox5, Alpl, Amz1, Anapc13, Angpt2, Angptl1, Angptl2, Ankib1,
Ankra2, Ankrd10, Ankrd13d, Ankrd35, Ankrd44, Anks4b, Ano9, Anpep, Antxr1, Antxr2, Anxa3, Anxa8, Ap3b2, Ap3m2, Ap3s2, Apba1, Apbb1ip, Apbb2, Apc2, Apeh, Aph1b, Aplnr, Apoa1, Appl1, Aqp1,
Aqp3, Arap2, Arap3, Arc, Arf2, Arg1, Arhgap25, Arhgap30, Arhgap31, Arhgap39, Arhgap40, Arhgap9, Arhgdib, Arhgef10l, Arhgef19, Arhgef2, Arhgef3, Arhgef37, Arhgef5, Arl4d, Arl8a, Arpp21, Arsl, Art2b, Asah1,
Asap1, Asb9, Ascl2, Asmt, Aspm, Aspn, Aspscr1, Atm, Atoh8, Atp10b, Atp11a, Atp12a, Atp13a4, Atp2b1, Atp2c2, Atp5f1e, Atp6v1c1, Atp6v1c2, Atp8b2, Atrnl1, Atxn1l, Aurka, Awat2, Axl, Azgp1,
B2m, B3galnt1, B3gnt2, B3gnt5, B3gnt9, B4galnt1, Bak1, Bank1, Batf3, Bcam, Bcan, Bcar1, Bcl11a, Bcl11b, Bcl2l15, Bcl7b, Bcor, Bgn, Bicdl2, Bid, Birc3, Bkgd, Blnk, Bltp1, Bmp1,
Bnip2, Bnipl, Brms1, Brsk1, Bsg, Bst2, Btbd9, Btla, Btn1a1, Btn2a2, C11h21orf91, C14h7orf57, C1galt1, C1h10orf90, C1h16orf54, C1qa, C1qb, C1ql2, C1qtnf5, C1qtnf6, C1r, C1s, C20h6orf89, C2cd4d, C2h1orf54,
C2h5orf34, C3, C3ar1, C3h11orf96, C4b, C7, C7h12orf75, C8h3orf18, Ca12, Ca2, Ca6, Ca8, Cacna1d, Cacnb4, Cadm3, Calcoco1, Cald1, Camk1d, Camk4, Caprin1, Carmil2, Cars1, Cask, Casp3, Casp8,
Cass4, Catsperz, Cavin3, Cbfa2t3, Cbr3, Cbx6, Cbx7, Ccdc102a, Ccdc107, Ccdc122, Ccdc124, Ccdc141, Ccdc47, Ccdc50, Ccdc8, Ccdc85a, Cck, Ccl19, Ccl22, Ccl28, Ccl5, Ccl7, Ccm2, Ccn1, Ccn2,
Ccn5, Ccnd2, Ccnd3, Ccr1, Ccr5, Ccr6, Ccr7, Cd163, Cd164l2, Cd177, Cd180, Cd19, Cd2, Cd200, Cd207, Cd22, Cd226, Cd247, Cd248, Cd27, Cd274, Cd276, Cd28, Cd34, Cd37,
Cd38, Cd3d, Cd3e, Cd3g, Cd40, Cd40lg, Cd48, Cd5, Cd59b, Cd6, Cd74, Cd79a, Cd79b, Cd93, Cdc37, Cdc42bpb, Cdh13, Cdh3, Cdh5, Cdhr2, Cdo1, Cdr2l, Cds2, Cdt1, Celf2,
Cenpf, Cercam, Cerk, Ces2, Cfb, Cfd, Cfh, Cfi, Cgnl1, Chchd10, Chdh, Chmp4c, Chp1, Chp2, Chpf, Chpt1, Chrdl2, Chrm3, Chrm4, Chrna1, Chst1, Ciao1, Ciart, Ckap4, Clca1,
Clcn6, Cldn10, Cldn4, Cldn5, Clec12b, Clec18a, Clec2dl1, Clec4a3, Clec4d, Clic2, Clic6, Clip3, Clspn, Clta, Cmbl, Cmip, Cnmd, Cnp, Cnpy4, Cnr2, Cnrip1, Coa3, Col14a1, Col15a1, Col18a1,
Col1a1, Col1a2, Col28a1, Col3a1, Col4a2, Col4a4, Col5a1, Col5a2, Col6a1, Col6a2, Col6a6, Col8a1, Col9a2, Copg2, Csn2, Cops9, Coq3, Coq7, Coro1a, Coro1c, Coro2b, Coro7, Cox16, Cox7c, Coxfa4,
Cpe, Cpne2, Cpq, Cpsf6, Cpt1c, Cpxm1, Cpz, Cr2, Crabp2, Cracr2b, Crat, Creb3l1, Creb3l4, Creb5, Creg1, Crip1, Crmp1, Crot, Crybg2, Csap1, Csf1, Csf1r, Csgalnact2, Csk, Csn1s1,
Csn1s2a, Csn1s2b, Csn3, Cspg4, Cst3, Cst6, Csta3, Cth, Ctnna1, Ctnnal1, Ctr9, Ctsc, Ctsd, Ctsh, Ctsk, Ctsl, Ctsw, Ctsz, Cubn, Cuedc1, Cxcl13, Cxcl9, Cxcr5, Cxhxorf49, Cyb561,
Cyb561a3, Cyb5d2, Cybrd1, Cyfip1, Cyfip2, Cygb, Ahrr, Cyp20a1, Cyp24a1, Cyp26b1, Cyp2b1, Cyp2t1, Cyria, Cys1, Dapk2, Dbi, Dbn1, Dbt, Dcaf15, Dcbld2, Dclre1c, Dcn, Dctn2, Ddr2, Ddrgk1,
Ddx11, Ddx39b, Decr1, Dennd1a, Dennd1c, Dennd5a, Depp1, Derl3, Dgka, Dgkb, Dgkd, Dgkh, Dhrs11, Dhrs3, Dhtkd1, Dmc1, Dmkn, Dnaaf9, Dnajc18, Dnajc4, Dnajc6, Dnm1, Dock11, Dock2, Dok2,
Donson, Dpagt1, Dpep3, Dpp7, Dpt, Dpy19l1, Dpy19l3, Dpysl2, Dpysl3, Drc9, Dsc3, Dsg1, Dtx2, Dtx4, Dusp1, Dusp2, Dusp4, Dync1li2, Dzip1, Dzip1-ps1, Eaf2, Ebf1, Ebp, Ech1, Eci1,
Ecm1, Ecm2, Edem1, Ednra, Eef1g, Eef2k, Efemp1, Efhc1, Efhd2, Efna3, Egfl6, Egflam, Egfr, Ehhadh, Lbp, Eid1, Elf4, Elf5, Elfn1, Elmo2, Eln, Elovl3, Elovl4, Elovl6, Emcn, Emilin2,
Emp1, Emp3, Endou, Eno1, Enox1, Enpp5, Entpd6, Epb41, Epb41l1, Epb41l3, Epha2, Epha3, Epn3, Eps8, Eps8l1, Eps8l2, Erap1, Ercc6, Erf, Esam, Esm1, Esrra, Esyt1, Esyt3, Etfdh,
Etv4, Evc, Evi2b, Evl, Evpl, Exoc3l2, F10, F13a1, Tf, Fabp3, Fads1, Fads2, Fam110a, Fam111a, Fam124a, Fam149a, Fam171a1, Fam171a2, Fam20a, Fam20c, Fam241a, Fam3b, Fam43a, Fam89a, Fap,
Fasn, Fat2, Fbln2, Fbln7, Fbn1, Fbxo21, Fbxo32, Fcer2, Fcgbp, Fcgr1a, Fcho1, Fchsd2, Fcmr, Fcrl1, Fcrl2, Fcrl5, Fcrla, Fermt1, Fermt3, Fez1, Fgd2, Fgd3, Fgd6, Fhl5, Fhod3,
Filip1l, Fkbp10, Fkbp7, Fkbp9, Flrt3, Flvcr2, Fmo1, Fmo3, Fn1, Fnbp4, Fndc1, Fndc5, Fosb, Foxh1, Foxk1, Foxred2, Frem2, Frmd6, Fscn1, Fstl1, Fth1, Fut4, Fxyd3, Fxyd7, Fyb1,
Fyn, Fzd8, G6pd, Gabbr1, Gal, Gal3st1, Galnt15, Galnt16, Galnt3, Galnt6, Gap43, Gapt, Gas1, Gas7, Gbp7, Gcgr, Gda, Gdf10, Gdf11, Gfpt2, Gga2, Ggct, Ggt1, Gipr, Git2,
Gjb1, Gjb2, Gjb4, Glb1, Glipr2, Glis2, Glmp, Glrx3, Gls, Glt8d2, Glul, Glycam1, Gm2a, Gmfg, Gnai2, Gnas, Gnb4, Gng11, Gng2, Gng7, Gnpda2, Gnptg, Gp2, Gpc6, Gpd2,
Gpnmb, Gpr132, Gpr157, Gpr174, Gpr176, Gpr27, Gpr37l1, Gpr4, Gpr75, Gprc5b, Gprc5c, Gpsm1, Gpsm3, Gpx8, Grb10, Grem1, Grhpr, Gria2, Grip2, Grk3, Grpel2, Gsdmd, Gsn, Gstm1, Gsta4,
Gucy1a1, Gucy1b1, Gys2, Gzmm, H2bc4, Hacd2, Hadhb, Hcls1, Hdac4, Hdac7, Heatr5a, Hepacam2, Herc1, Hhex, Hhipl2, Hif1a, Hif3a, Hint2, Hipk1, Hmgcll1, Hmgcs2, Hmgn2-ps4, Hoxc4, Hoxd10, Hprt1,
Hrh1, Hrh3, Hs1bp3, Hs3st1, Hs3st6, Hsc70-ps2, Hsd17b10, Hsdl2, Hspa14, Htr5b, Htra1, Htra3, Huwe1, Hvcn1, Ica1, Icos, Id3, Ier3, Ifitm10, Ift52, Igf1r, Zbp1, Igfbp5, Igfbp6, Igfbp7,
Igh-6, IGHM, Igsf10, Igsf9, Igtp, Ikbip, Ikzf3, Il1r2, Il1rl1, Il21r, Il27ra, Il2rb, Il2rg, Il31ra, Il34, Il36g, Il4i1, Il6r, Impa2, Impdh1, Inhca, Insyn1, Ints12, Iqgap2, Irag1,
Irak3, Irf5, Irf8, Irx4, Islr, Islr2, Isoc2a, Itga11, Itga4, Itga5, Itgal, Itgb1, Itgb2, Itgb5, Itgb7, Itgbl1, Itk, Itm2c, Itprid1, Itpripl2, Ivd, Jade2, Jag2, Jaml, Jchain,
Jdp2, Jund, Kank2, Kcng2, Kcnj5, Kcnj8, Kcnn4, Kcp, Kdm3a, Kdr, Kiaa0319l, Kiaa0586, Kif2c, Kifc2, Kitlg, Klb, Klf14, Klhl29, Klhl42, Klrk1, Krt1, Krt10, Krt15, Krt18, Krt20,
Krt23, Krt71, Krt79, Krt8, Krtcap3, Lacc1, Lalba, Lama2, Lama5, Lamb2, Lamc1, Lamc2, Lamc3, Lao1, Laptm4b, Laptm5, Lax1, Lcn2, Lcp1, Lcp2, Cdk1, Ldhb, Ldhd, Lef1, Lefty1,
Lekr1, Lfng, Lgals12, Lgals7, Lhfpl6, Limd2, Lime1, Lipa, Lipg, Limd1, Lmf2, Lmna, Lnpep, LOC100360933, LOC100911581, LOC102552398, LOC102553138, Lox, Loxl1, Loxl2, Loxl3, Lpcat1, Lpo, Lratd1, Lrba,
Lrfn3, Lrg1, Lrp1, Lrp5, Lrrc14, Lrrc23, Lrrc25, Lrrc26, Lrrc32, Lrrc8c, Lrriq4, Lrrk1, Lrrn3, Lrrn4cl, Ltbp1, Ltbp2, Ltbp3, Ltc4s, Lum, Ly49si1, Ly6al, Ly75, Ly9, Lyc2, Lypd8l1,
Lysmd2, Lyve1, Lyz2, Macf1, Maf, Mafb, Magix, Mamdc2, Maml1, Man1a1, Man2b1, Man2b2, Map1b, Map3k3, Map4k4, Mapk1ip1l, Mapk7, Ebf3, Marchf2, Mas1l, Mboat2, Mcat, Mccc1, Mccc2, Mcee,
Mcm5, Mcpt8l3, Me1, Mecom, Med15, Meis3, Meox2, Mest, Mettl27, Mex3b, Mfap2, Mfap4, Mfge8, Mfsd12, Mfsd6, Mga, Mgmt, Mgp, Mgst2, Mgst3, Mia, Micu1, Mien1, Mier1, Mier2,
Mims2, Mki67, Mllt6, Mmp12, Mmp14, Mmp2, Mmp23, Mmp3, Mmp9, Mnda, Mob3a, Mocos, Mogat2, Moxd1, Mpc1, Mpc2, Mpg, Mprip, Mrc1, Mrc2, Mrgprf, Mrpl12, Mrpl14, Mrpl16, Mrpl28,
Mrpl35, Mrps23, Mrps5, Mrps6, Ms4a1, Msln, Msn, Msrb2, Mt1a, Mthfd2, Mthfs, Mtmr12, Mturn, Muc1, Muc15, Mup4, Mxra8, Myadm, Mybph, Myc, Mycl, Myl12b, Myo1b, Myo1f, Myo1g,
Myo5a, Myo9b, Naalad2, Nacad, Nap1l1, Napsa, Nav2, Nbl1, Ncald, Ncam1, Nckap1l, Nckap5, Nckap5l, Ncoa3, Ndufa1, Ndufa11, Ndufa13, Ndufa9, Ndufb3, Ndufb7, Ndufs2, Ndufs4, Nectin3, Nes, Neu1,
Neu2, Nfam1, Nfatc4, Nfe2l3, Nfkb2, Ngef, Nid1, Nid2, Nipal3, Nkap, Nkd2, Nkg7, Nkpd1, Nlgn2, Nlrc3, Nlrc5, Nlrp10, Notch3, Notch4, Npc2, Nptxr, Npy1r, Nr2f2, Nrf1, Nrg4,
Nrp1, Nrros, Nrxn1, Nt5e, Ntmt1, Ntn4, Ntng2, Ntrk2, Ntrk3, Nudt14, Numbl, Nwd1, Nwd2, Nxf1, Nxn, Nxpe1, Oaf, Ogdhl, Ogfrl1, Ogn, Ogt, Olah, Olfm1, Olfml2b, Olfml3,
Omd, Oprpn, Orc1, Osbpl2, Osbpl9, Osgepl1, Osmr, Osr2, Otos, Ovol2, Oxsm, Pabir2, Pabpc1, Pak6, Palm, Palm2akap2, Pals2, Pam, Papln, Park7, Parm1, Parp3, Pask, Pax5, Pbrm1,
Pcca, Pccb, Pcdh15, Pcdh18, Pcdhgc3, Pcif1, Pclo, Pcmtd1, Pcolce, Pcp4l1, Pctp, Pde1a, Pde2a, Pde3b, Pde6h, Pdgfb, Pdgfd, Pdgfra, Pdgfrb, Pdgfrl, Pdk4, Pdlim1, Pdxk, Peak1, Perp,
Phb1, Phc2, Phf2, Phf5a, Pi15, Pi4ka, Pick1, Pigr, Pigz, Pik3cg, Pik3r5, Pilra, Pinlyp, Pirb, Pja2, Pkd1, Pla2g2a, Pla2g2f, Plac8, Plac9, Plcb2, Plch2, Pld2, Pld4, Pld5,
Plekhg1, Plekhg2, Plekhn1, Plekho1, Plekho2, Plet1, Plin2, Pln, Plpp1, Plpp2, Plscr1, Plvap, Plxnd1, Pm20d1, Pmfbp1, Pmp22, Pmvk, Pnisr, Pnp, Pof1b, Pofut2, Poglut2, Poglut3, Polr1c, Pomgnt1,
Pomt1, Pon1, Postn, Pou2af1, Pou2f2, Ppfia4, Ppfibp1, Ppfibp2, Ppic, Ppif, Ppl, Ppm1k, Ppm1l, Ppp1r15a, Ppp1r18, Ppp1r9b, Ppp2r5b, Ppt1, Prdm8, Prdx1, Prelp, Prima1, Prkag2, Prkcb, Prkx,
Prom2, Pros1, Prox1, Prr14, Prrg2, Prrt1, Prrx1, Prss23, Prss27, Prss8, Psapl1, Psd4, Psmf1, Ptbp3, Ptgds, Ptgfrn, Ptgir, Pth1r, Ptn, Ptpn12, Ptprc, Ptprcap, Ptprg, Ptpro, Ptprt,
Pxdc1, Pygl, Qsox1, R3hdm2, Rab20, Rab25, Rab2b, Rab31, Rab39a, Rab3d, Rab3il1, Rab3ip, Rab43, Rab4a, Rab8b, Rabgap1l, Ramp2, Rap1gap, Rapgef6, Rasa3, Rasa4, Rasgef1c, Rasgrp1, Rasgrp2, Rasip1,
Rassf2, Rbck1, Rbfa, Rbm3, Rbms2, Rbms3, Rcn3, Reck, Recql5, Reep6, Rem1, Resp18, Retreg1, RGD1560775, Rgs16, Rgs2, Rgs4, Rgs5, Rhbdl2, Rhbdl3, Rhof, Rhoh, Rhoj, Rhoq, Rhpn2,
Rig1, Rimbp2, Rimklb, Rin3, Rinl, Ripor1, Ripor3, Rmdn2, Rnase2, Rnase4, Rnd1, Rnf111, Rnf166, Rnf207, Rnf223, Rnf225, Rnf38, Rnf39, Robo1, Robo4, Rpl21, Rpl27a, Rps19l2, Rps6, Rptor,
Rrad, Rspo3, Rsrp1, RT1-A1, RT1-A2, RT1-Ba, RT1-Bb, RT1-CE16, RT1-CE5, RT1-CE7, RT1-Da, RT1-Db1, RT1-DOb, Rtl9, Rwdd2a, Ryk, S100a4, S100a6, S1pr2, Sack1g, Sall2, Samd8, Samsn1, Sash3, Sat1,
Satb1, Sbsn, Scara5, Scarf1, Scd3, Scg3, Scgb2a1, Scn3a, Scnn1a, Scpep1, Sdf2l1, Sec14l3, Sec31a, Sec61a2, Sectm1b, Selenon, Selenop, Sell, Sema3b, Sema5a, Sema5b, Sema6b, Septin1, Septin8, Serpina11,
Serpina12, Serpinb11, Serpinb1a, Serpinb6b, Serpine2, Serpinf1, Serping1, Serpinh1, Sez6, Sfrp4, Sgms1, Sh2b2, Sh2b3, Sh2d2a, Sh3bp5, Sh3d19, Sh3pxd2a, Sh3pxd2b, Sh3tc1, Shc1, Shox2, Shroom4, Sidt1, Siglec1, Siglec15,
Sik1, Sirpa, Sit1, Skap1, Slamf6, Slc12a2, Slc12a7, Slc13a2, Slc14a1, Slc16a1, Slc16a2, Slc1a1, Slc22a17, Slc22a3, Slc25a17, Slc25a23, Slc25a35, Slc25a42, Slc27a6, Slc28a3, Slc29a1, Slc2a3, Slc2a9, Slc36a2, Slc38a1,
Slc38a10, Slc38a3, Slc43a3, Slc44a3, Slc44a4, Slc45a3, Slc46a1, Slc49a3, Slc4a7, Slc5a1, Slc5a9, Slc6a20a, Slc6a6, Slc7a11, Slc8a1, Slc9a1, Slc9a2, Slc9a4, Slc9a9, Slco3a1, Slfn4, Slpi, Slpi-ps1, Sltm, Smad6,
Smpdl3b, Smr3b, Snrnp70, Sntg2, Snx20, Sod1, Sod3, Sowahb, Sox17, Sox5, Sox7, Spacdr, Sparc, Sparcl1, Spart, Spata31f1, Sphk1, Spib, Spint2, Spire1, Spmap2l, Spmip11, Spmip4, Spn, Spon1,
Spon2, Spp1, Spry4, Spsb1, Sptbn2, Sptlc3, Sptssa, Srcap, Srd5a1, Add1, Srebf1, Sri, Srpx, Srrm1, Ss18, Ssc5d, St3gal4, St6gal1, St8sia1, Stac, Stard10, Stard4, Stard9, Stat6, Steap4, Stk10,
Stk26, Stra6l, Strada, Sulf1, Sult1e1, Svep1, Syne3, Synj1, Synpo, Syt11, Syt12, Syt15, Syt17, Tafa5, Taldo1, Tapbp, Tbc1d10c, Tbc1d2b, Tbc1d5, Tbcel, Tbkbp1, Tbx18, Tbx2, Tc2n, Tcaf2,
Tcf7, Tcf7l1, Tecpr1, Tecr, Tes, Tfap2e, Tfpi, Tgfb1, Tgfb1i1, Tgfb3, Tgfbi, Tgfbr2, Tgfbr3, Thbs1, Thbs2, Thbs3, Thrsp, Thsd1, Cd7, Thy1, Tifab, Timp2, Timp3, Timp4, Tinagl1, Tk1,
Tkt, Tlcd3b, Tln1, Tlr12, Tlr7, Tlr9, Tm4sf1, Tmbim1, Tmeff2, Tmem131l, Tmem132e, Tmem147, Tmem150a, Tmem150c, Tmem164, Tmem200c, Tmem204, Tmem245, Tmem25, Tmem45a2, Tmem45b, Tmem71, Tmem79, Tmprss13, Tmprss4,
Tmsb10-ps6, Tmsb4x, Tnfrsf11b, Tnfrsf13c, Tnfrsf14, Tnfrsf18, Tnfrsf1a, Tnfrsf1b, Tnfrsf21, Tnfrsf26, Tnfsf12, Tnfsf13, Tnip3, Tnmd, Tnrc18, Toe1, Tom1l1, Top2a, Tp63, Tprg1l, Traf1, Traf3ip2, Traf3ip3, Trat1, Trem3,
Trerf1, Tril, Trim2, Trim30c, Trim46, Trim47, Trpc6, Trpm2, Trpm6, Trpv2, Tsc22d3, Tsku, Tspan1, Tspan11, Tspan4, Tspyl2, Ttc16, Ttc28, Ttc38, Ttk, Ttpa, Tubb2b, Tubgcp2, Twist1, Twsg1,
Txk, Tyro3, Tyrobp, Uap1, Uba7, Ubash3a, Uchl3, Ucp3, Umodl1, Unc13a, Upk1b, Urah, Usf3, Usp40, Vamp3, Vash1, Vasn, Vav1, Vbp1, Vcan, Vdac2, Vdr, Vegfd, Vhl, Vim,
Vkorc1, Vnn1, Vps35l, Vps50, Vstm4, Vsx1, Vwa8, Wap, Wasf2, Washc5, Wdfy1, Wdfy4, Wdr59, Wfdc2, Wfdc3, Whrn, Wnk2, Wnt16, Wnt5a, Wnt7b, Wrnip1, Wwp1, Xcr1, Xkrx, Xpnpep2,
Xxylt1, Xylt2, Ybx1, Ybx2, Zap70, Zc3h12d, Zc3hav1, Zcchc2, Zcchc24, Zcrb1, Zdhhc8, Zeb1, Zfhx4, Zfp142, Zfp260, Zfp275, Zfp280b, Zfp36, Zfp36l2, Zfp382, Zfp462, Zfp467, Zfp503, Zfp507, Zfp612,
Zfp772, Zfp804a, Zfta, Zkscan1, Zmiz2, Zrsr2-ps1, Zyx
